Compounds and their targets, DrugCentral
Organism: Serratia fonticola

clavulanic acid: Carbapenem-hydrolizing beta-lactamase SFC-1 (Q6JP75; pIC50 4.14; enzyme)
sulbactam: Carbapenem-hydrolizing beta-lactamase SFC-1 (Q6JP75; pIC50 4.64; enzyme)
tazobactam: Carbapenem-hydrolizing beta-lactamase SFC-1 (Q6JP75; pIC50 5.16; enzyme)
